Set: NCAPH2
Species: Homo sapiens
Database: Enrichr library BioPlex 2017
Set type: proteins that physically interact with the named protein or belong to its complex
Resource: http://bioplex.hms.harvard.edu/

Genes (75):
ADNP ALDH3A2 ALMS1 ANAPC5 ASPM BCOR BPTF BRCA2 BRIP1 BUB1 CA14 CDC23 CEP164 CHD8 CTR9 DUS3L EMSY EPHA1 EXPH5 FAM131B FAM174A FIGNL1 GATAD2B GIGYF2 GTSE1
HLA-B HOOK1 HOOK3 IQCB1 IQGAP3 JMJD4 KIAA0586 KIAA1671 KNL1 LRIF1 LZTS2 MBIP MED12 MIS18A MIS18BP1 MTO1 MYO9A N4BP2L2 NCAPD3 NCAPG2 NCOR1 OFD1 OIP5 PIK3C2A PRIM1
PRMT2IP RGPD5 RIC3 RICTOR RTEL1 SACK1H SALL2 SAMD11 SATB2 SDC2 SMC2 SMC4 SMG8 SNAPC4 SYNE4 TASOR2 TBL1XR1 TEDC1 TIGD5 TRIM37 TRO WDR55 ZNF318 ZNF644 ZZZ3
